Compound: GDC-0214
Species: Homo sapiens
Database: Probes & Drugs

Targets (4):
- JAK1 (Janus kinase 1): inhibitor; biochemical pActivity 9.59
- JAK2 (Janus kinase 2): inhibitor; biochemical pActivity 9.21
- JAK3 (Janus kinase 3): inhibitor; biochemical pActivity 7.68
- TYK2 (tyrosine kinase 2): inhibitor; biochemical pActivity 8.5
